# MRTFA (myocardin related transcription factor A)

Organism: Homo sapiens
Source: TransmiR v3, literature

Activated microRNAs (7):
- hsa-mir-3120: PMID 23764775
- hsa-mir-17: HEK-293T, ChIP, Luciferase reporter assay; PMID 34239355
- hsa-mir-143: PMID 19720868, 21673106
- hsa-mir-199a-2: PMID 23764775
- hsa-mir-214: PMID 23764775
- hsa-mir-145: PMID 19720868, 21673106
- hsa-mir-142: HEK-293T, Luciferase reporter assay; PMID 34321149
